# 1,2-Diacyl-sn-glycerol

Organism: Homo sapiens
Source: Enrichr library Metabolomics Workbench Metabolites 2022
Set type: enzymes and proteins linked to a metabolite
Resource: https://www.metabolomicsworkbench.org/

Genes (39):
- CHPT1 (choline phosphotransferase 1)
- DGAT1 (diacylglycerol O-acyltransferase 1)
- DGAT2 (diacylglycerol O-acyltransferase 2)
- DGKA (diacylglycerol kinase alpha)
- DGKB (diacylglycerol kinase beta)
- DGKD (diacylglycerol kinase delta)
- DGKE (diacylglycerol kinase epsilon)
- DGKG (diacylglycerol kinase gamma)
- DGKH (diacylglycerol kinase eta)
- DGKI (diacylglycerol kinase iota)
- DGKK (diacylglycerol kinase kappa)
- DGKQ (diacylglycerol kinase theta)
- DGKZ (diacylglycerol kinase zeta)
- LIPC (lipase C, hepatic type)
- LPIN1 (lipin 1)
- LPIN2 (lipin 2)
- LPIN3 (lipin 3)
- PIGF (phosphatidylinositol glycan anchor biosynthesis class F)
- PIGG (phosphatidylinositol glycan anchor biosynthesis class G (EMM blood group))
- PIGN (phosphatidylinositol glycan anchor biosynthesis class N)
- PIGO (phosphatidylinositol glycan anchor biosynthesis class O)
- PLCB1 (phospholipase C beta 1)
- PLCB2 (phospholipase C beta 2)
- PLCB3 (phospholipase C beta 3)
- PLCB4 (phospholipase C beta 4)
- PLCD1 (phospholipase C delta 1)
- PLCD3 (phospholipase C delta 3)
- PLCE1 (phospholipase C epsilon 1)
- PLCG1 (phospholipase C gamma 1)
- PLCG2 (phospholipase C gamma 2)
- PLCH1 (phospholipase C eta 1)
- PLCH2 (phospholipase C eta 2)
- PLCZ1 (phospholipase C zeta 1)
- PNLIP (pancreatic lipase)
- PNLIPRP1 (pancreatic lipase related protein 1)
- PNPLA2 (patatin like domain 2, triacylglycerol lipase)
- PNPLA3 (patatin like domain 3, 1-acylglycerol-3-phosphate O-acyltransferase)
- SGMS1 (sphingomyelin synthase 1)
- SGMS2 (sphingomyelin synthase 2)
